PRKN (Homo sapiens): relations recorded in curated interaction databases (part 1 of 5)

PRKN interacts with AAAS (BioGRID) [PMID 35256949, 35509820]; AAMP (BioGRID) [PMID 35256949, 35509820]; AAR2 (BioGRID) [PMID 35256949]; AARS1 (BioGRID) [PMID 35256949, 35509820]; AARS2 (BioGRID) [PMID 35509820]; AARSD1 (BioGRID) [PMID 35256949]; AASDHPPT (BioGRID) [PMID 32929329, 35256949]; AASS (BioGRID) [PMID 35256949]; ABAT (BioGRID) [PMID 35256949]; ABCA1 (BioGRID) [PMID 35509820]; ABCA10 (BioGRID) [PMID 35256949]; ABCB10 (BioGRID) [PMID 35256949, 35509820]; ABCB11 (BioGRID) [PMID 35256949]; ABCB7 (BioGRID) [PMID 35256949, 35509820]; ABCD3 (BioGRID) [PMID 35256949, 35509820]; ABCE1 (BioGRID) [PMID 24244333, 29180628, 32914432, 35256949, 35509820]; ABCF1 (BioGRID) [PMID 35256949, 35509820]; ABCF2 (BioGRID) [PMID 32929329, 35256949, 35509820]; ABCF3 (BioGRID) [PMID 35256949, 35509820]; ABHD12 (BioGRID) [PMID 35256949, 35509820]; ABHD14B (BioGRID) [PMID 35256949, 35987950]; ABI2 (BioGRID) [PMID 35509820]; ABL1 (BioGRID) [PMID 20823226, 21209200, 35509820]; ABLIM1 (BioGRID) [PMID 35256949]; ABRAXAS2 (BioGRID) [PMID 35256949].
PRKN interacts with ACAA2 (BioGRID) [PMID 35256949, 35509820]; ACACA (BioGRID) [PMID 35256949, 35509820]; ACAD11 (BioGRID) [PMID 35256949, 35509820]; ACAD9 (BioGRID) [PMID 35256949, 35509820]; ACADM (BioGRID) [PMID 35256949]; ACADSB (BioGRID) [PMID 35256949, 35509820]; ACADVL (BioGRID) [PMID 35256949, 35509820]; ACAP2 (BioGRID) [PMID 35256949]; ACAT1 (BioGRID) [PMID 35256949, 35509820]; ACAT2 (BioGRID) [PMID 35256949]; ACBD3 (BioGRID) [PMID 35256949, 35509820]; ACIN1 (BioGRID) [PMID 35256949, 35509820, 35987950]; ACLY (BioGRID) [PMID 32929329, 35256949, 35509820]; ACO1 (BioGRID) [PMID 35509820]; ACO2 (BioGRID) [PMID 35256949, 35509820]; ACOT1 (BioGRID) [PMID 35256949]; ACOT11 (BioGRID) [PMID 35256949]; ACOT7 (BioGRID) [PMID 35256949]; ACOT9 (BioGRID) [PMID 35256949, 35509820]; ACOX1 (BioGRID) [PMID 35256949, 35509820]; ACP1 (BioGRID) [PMID 32929329, 35256949]; ACSF2 (BioGRID) [PMID 35509820]; ACSF3 (BioGRID) [PMID 35256949, 35509820]; ACSL1 (BioGRID) [PMID 23503661, 35509820]; ACSL3 (BioGRID) [PMID 35256949, 35509820].
PRKN interacts with ACSL4 (BioGRID) [PMID 23503661, 35256949, 35509820]; ACSM3 (BioGRID) [PMID 35256949]; ACSS2 (BioGRID) [PMID 35509820]; ACTA1 (BioGRID) [PMID 25959826]; ACTA2 (BioGRID) [PMID 24244333]; ACTB (BioGRID) [PMID 14532270, 24244333, 32929329, 35256949, 35509820]; ACTBL2 (IntAct/BioGRID) [PMID 24244333, 25959826, 35256949, 35509820]; ACTC1 (IntAct/BioGRID) [PMID 25959826, 35256949, 35509820]; ACTG1 (IntAct/BioGRID) [PMID 25959826, 35256949]; ACTL6A (BioGRID) [PMID 35509820]; ACTL6B (BioGRID) [PMID 35256949]; ACTL7A (BioGRID) [PMID 35256949]; ACTN1 (BioGRID) [PMID 35256949, 35509820]; ACTN4 (BioGRID) [PMID 35256949, 35509820]; ACTR10 (BioGRID) [PMID 35256949]; ACTR1A (BioGRID) [PMID 35256949, 35509820]; ACTR1B (BioGRID) [PMID 35256949]; ACTR2 (BioGRID) [PMID 35256949, 35509820]; ACTR3 (BioGRID) [PMID 35256949, 35509820]; ACTR5 (BioGRID) [PMID 35256949]; ACTR6 (BioGRID) [PMID 35256949]; ACTRT1 (BioGRID) [PMID 35509820]; ACY1 (BioGRID) [PMID 35256949]; ADAMTS17 (BioGRID) [PMID 35256949]; ADAP2 (BioGRID) [PMID 35256949].
PRKN interacts with ADCK2 (BioGRID) [PMID 35256949]; ADD1 (BioGRID) [PMID 35256949]; ADD2 (BioGRID) [PMID 35256949]; ADD3 (BioGRID) [PMID 35256949, 35509820]; ADGRG4 (BioGRID) [PMID 35509820]; ADGRV1 (BioGRID) [PMID 35256949]; ADH5 (BioGRID) [PMID 35256949]; ADISSP (BioGRID) [PMID 35256949]; ADPGK (BioGRID) [PMID 35256949, 35509820]; ADRA1B (BioGRID) [PMID 35256949]; ADRM1 (BioGRID) [PMID 23503661, 25666615, 35256949, 35987950]; ADSL (BioGRID) [PMID 35256949, 35509820]; ADSS2 (BioGRID) [PMID 35256949, 35509820]; AFDN (BioGRID) [PMID 23393160]; AFG2A (BioGRID) [PMID 35256949, 35509820]; AFG3L2 (BioGRID) [PMID 35256949, 35509820]; AFTPH (BioGRID) [PMID 35256949]; AGA (BioGRID) [PMID 35256949]; AGAP1 (BioGRID) [PMID 35509820]; AGAP3 (BioGRID) [PMID 35256949]; AGFG1 (BioGRID) [PMID 35256949]; AGK (BioGRID) [PMID 24244333, 32929329, 35256949, 35509820]; AGL (BioGRID) [PMID 35256949]; AGO2 (BioGRID) [PMID 35256949, 35509820]; AGPS (BioGRID) [PMID 24244333, 35256949, 35509820].
PRKN interacts with AHCY (IntAct/BioGRID) [PMID 25959826, 35256949, 35509820]; AHCYL1 (BioGRID) [PMID 35256949, 35509820]; AHCYL2 (BioGRID) [PMID 35256949]; AHNAK (BioGRID) [PMID 35509820, 35987950]; AHSA1 (BioGRID) [PMID 32929329, 35256949, 35509820, 35987950]; AHSG (BioGRID) [PMID 32929329, 35256949, 35509820]; AIF1L (BioGRID) [PMID 35256949]; AIFM1 (IntAct/BioGRID) [PMID 24244333, 25959826, 35256949, 35509820]; AIFM2 (BioGRID) [PMID 35256949]; AIM2 (BioGRID) [PMID 35256949]; AIMP1 (BioGRID) [PMID 35256949, 35987950]; AIMP2 (BioGRID/HPRD) [PMID 12783850, 16049031, 16135753, 16714300, 27197155, 29223129 and 3 more]; AIP (BioGRID) [PMID 35256949, 35987950]; AK1 (BioGRID) [PMID 35256949]; AKAP11 (BioGRID) [PMID 35256949]; AKAP13 (BioGRID) [PMID 35256949]; AKAP14 (BioGRID) [PMID 35509820]; AKAP17A (BioGRID) [PMID 35256949]; AKAP8 (BioGRID) [PMID 35509820]; AKAP8L (BioGRID) [PMID 35256949, 35509820]; AKAP9 (BioGRID) [PMID 35256949]; AKR1A1 (BioGRID) [PMID 35256949]; AKR1E2 (BioGRID) [PMID 35256949]; AKR7A2 (BioGRID) [PMID 35256949]; AKT1 (BioGRID) [PMID 35256949, 35509820].
PRKN interacts with AKT2 (BioGRID) [PMID 35256949]; ALAS1 (BioGRID) [PMID 35256949]; ALB (BioGRID) [PMID 24244333, 32929329, 35256949, 35509820]; ALDH16A1 (BioGRID) [PMID 35256949, 35509820]; ALDH18A1 (BioGRID) [PMID 35256949, 35509820]; ALDH1A2 (BioGRID) [PMID 35987950]; ALDH1B1 (BioGRID) [PMID 35256949, 35509820]; ALDH2 (BioGRID) [PMID 35256949, 35509820]; ALDH3A2 (BioGRID) [PMID 35256949, 35509820]; ALDH4A1 (BioGRID) [PMID 35509820]; ALDH5A1 (BioGRID) [PMID 35256949, 35509820]; ALDH6A1 (BioGRID) [PMID 35509820]; ALDH7A1 (BioGRID) [PMID 35509820]; ALDH8A1 (BioGRID) [PMID 35256949]; ALDH9A1 (BioGRID) [PMID 35256949, 35509820]; ALDOA (IntAct/BioGRID) [PMID 25959826, 32929329, 35256949, 35509820]; ALG1 (BioGRID) [PMID 35256949, 35509820]; ALG11 (BioGRID) [PMID 35256949]; ALG13 (BioGRID) [PMID 35256949]; ALG2 (BioGRID) [PMID 35509820]; ALG6 (BioGRID) [PMID 35256949]; ALKBH4 (BioGRID) [PMID 35256949]; AMBRA1 (BioGRID) [PMID 21753002, 24879156, 35256949]; AMDHD2 (BioGRID) [PMID 35256949]; AMOT (BioGRID) [PMID 24244333, 35987950].
PRKN interacts with AMOTL1 (BioGRID) [PMID 35256949]; AMPD2 (BioGRID) [PMID 35509820]; AMY1A (BioGRID) [PMID 35256949]; AMY1B (BioGRID) [PMID 35256949]; AMY1C (BioGRID) [PMID 35256949]; AMY2B (BioGRID) [PMID 24244333]; ANAPC10 (BioGRID) [PMID 35256949]; ANAPC7 (BioGRID) [PMID 35256949, 35509820]; ANK3 (BioGRID) [PMID 35256949]; ANKEF1 (BioGRID) [PMID 35256949]; ANKFY1 (BioGRID) [PMID 35256949, 35509820]; ANKHD1 (BioGRID) [PMID 35256949]; ANKRD1 (BioGRID) [PMID 35256949]; ANKRD13A (BioGRID) [PMID 35256949]; ANKRD13D (IntAct) [PMID 32814053]; ANKRD20A4P (BioGRID) [PMID 35256949]; ANKRD30B (BioGRID) [PMID 35256949]; ANKRD36C (BioGRID) [PMID 35256949]; ANKS1A (BioGRID) [PMID 35256949]; ANKZF1 (BioGRID) [PMID 35509820]; ANLN (BioGRID) [PMID 35256949, 35509820]; ANXA1 (BioGRID) [PMID 35256949, 35509820]; ANXA11 (IntAct/BioGRID) [PMID 25959826, 35509820]; ANXA2 (BioGRID) [PMID 24244333, 35256949, 35987950]; ANXA3 (BioGRID) [PMID 35509820].
PRKN interacts with ANXA7 (BioGRID) [PMID 35256949]; AP1B1 (BioGRID) [PMID 35256949, 35509820]; AP1G1 (BioGRID) [PMID 35256949, 35509820]; AP1M1 (BioGRID) [PMID 35256949, 35509820]; AP1S2 (BioGRID) [PMID 35256949]; AP2A1 (BioGRID) [PMID 35256949, 35509820]; AP2B1 (IntAct/BioGRID) [PMID 32814053, 35256949]; AP2M1 (BioGRID) [PMID 35256949, 35509820]; AP2S1 (BioGRID) [PMID 35256949]; AP3B1 (BioGRID) [PMID 35256949, 35509820]; AP3D1 (BioGRID) [PMID 35256949, 35509820]; AP3M1 (BioGRID) [PMID 35256949, 35509820]; AP3M2 (BioGRID) [PMID 35256949]; AP3S1 (BioGRID) [PMID 35256949]; AP4M1 (BioGRID) [PMID 35256949]; APAF1 (BioGRID) [PMID 35509820]; APBB1 (BioGRID) [PMID 35256949]; APEH (BioGRID) [PMID 35256949, 35509820, 35987950]; APEX1 (BioGRID) [PMID 27148961]; API5 (BioGRID) [PMID 35509820, 35987950]; APMAP (BioGRID) [PMID 35256949, 35509820]; APOB (BioGRID) [PMID 35256949, 35509820]; APOBEC3C (BioGRID) [PMID 35256949]; APP (IntAct/BioGRID) [PMID 19610108, 22954671, 32814053]; APPL1 (BioGRID) [PMID 35256949, 35987950].
PRKN interacts with APRT (BioGRID) [PMID 35256949, 35509820]; ARAF (BioGRID) [PMID 35509820]; ARAP1 (BioGRID) [PMID 35256949]; ARCN1 (BioGRID) [PMID 35256949, 35509820]; ARF3 (BioGRID) [PMID 32929329, 35509820]; ARF4 (BioGRID) [PMID 35256949]; ARF5 (BioGRID) [PMID 35256949]; ARFGAP1 (BioGRID) [PMID 35256949]; ARFGAP2 (BioGRID) [PMID 35256949]; ARHGAP1 (BioGRID) [PMID 35256949, 35509820]; ARHGAP10 (BioGRID) [PMID 35509820]; ARHGAP11B (BioGRID) [PMID 35256949]; ARHGAP18 (BioGRID) [PMID 35256949]; ARHGAP27 (BioGRID) [PMID 35256949]; ARHGAP8 (BioGRID) [PMID 35256949]; ARHGDIA (BioGRID) [PMID 35256949, 35987950]; ARHGEF1 (BioGRID) [PMID 35256949, 35509820]; ARHGEF2 (BioGRID) [PMID 35256949, 35509820]; ARHGEF25 (BioGRID) [PMID 35256949]; ARHGEF3 (BioGRID) [PMID 35256949]; ARHGEF37 (BioGRID) [PMID 35256949]; ARHGEF7 (BioGRID) [PMID 35509820]; ARID4A (BioGRID) [PMID 35256949]; ARIH1 (BioGRID) [PMID 21590270, 35256949, 35509820]; ARIH2 (BioGRID) [PMID 35509820].
PRKN interacts with ARL1 (BioGRID) [PMID 35256949]; ARL16 (IntAct) [PMID 32814053]; ARL2 (BioGRID) [PMID 35256949]; ARL6 (BioGRID) [PMID 35256949]; ARL8B (BioGRID) [PMID 35256949]; ARMC5 (BioGRID) [PMID 35256949]; ARMC6 (BioGRID) [PMID 35256949]; ARMC8 (BioGRID) [PMID 35256949]; ARMC9 (BioGRID) [PMID 35256949]; ARMCX2 (BioGRID) [PMID 35256949]; ARMCX3 (BioGRID) [PMID 35256949]; ARMCX5 (BioGRID) [PMID 35256949]; ARMT1 (BioGRID) [PMID 35256949, 35509820]; ARNT2 (IntAct) [PMID 32814053]; ARPC1A (BioGRID) [PMID 35256949]; ARPC1B (BioGRID) [PMID 35256949]; ARPC2 (BioGRID) [PMID 35256949]; ARPC4 (BioGRID) [PMID 35256949, 35509820]; ARPC5 (BioGRID) [PMID 35256949]; ARRB1 (BioGRID) [PMID 21466165, 35256949]; ARRB2 (BioGRID) [PMID 21466165, 35256949]; ASB13 (IntAct) [PMID 32814053]; ASB15 (BioGRID) [PMID 35256949]; ASB2 (IntAct) [PMID 32814053]; ASB3 (IntAct) [PMID 32814053].
PRKN interacts with ASB6 (BioGRID) [PMID 35256949]; ASB7 (IntAct/BioGRID) [PMID 32814053, 35256949]; ASB9 (IntAct) [PMID 32814053]; ASIC2 (BioGRID) [PMID 35256949]; ASL (BioGRID) [PMID 35256949]; ASMTL (BioGRID) [PMID 35256949, 35509820]; ASNS (BioGRID) [PMID 35256949, 35509820]; ASPH (BioGRID) [PMID 35256949]; ASS1 (BioGRID) [PMID 35256949, 35509820]; ATAD1 (BioGRID) [PMID 29180628]; ATAD3A (BioGRID) [PMID 24244333, 35509820]; ATAD3B (BioGRID) [PMID 24244333, 32929329, 35256949, 35509820]; ATAD3C (BioGRID) [PMID 35256949]; ATF1 (BioGRID) [PMID 24244333, 35256949, 35509820]; ATG10 (IntAct) [PMID 32814053]; ATG16L1 (BioGRID) [PMID 35256949]; ATG3 (BioGRID) [PMID 35987950]; ATG4B (BioGRID) [PMID 35256949]; ATG5 (BioGRID) [PMID 36357363]; ATG7 (BioGRID) [PMID 35509820]; ATG9B (BioGRID) [PMID 35256949]; ATIC (BioGRID) [PMID 35256949, 35509820]; ATM (BioGRID) [PMID 32029507]; ATP1A1 (BioGRID) [PMID 32929329, 35256949]; ATP1A2 (BioGRID) [PMID 35256949].
PRKN interacts with ATP1B1 (BioGRID) [PMID 35256949, 35509820]; ATP2A2 (BioGRID) [PMID 35256949, 35509820]; ATP2B1 (BioGRID) [PMID 24244333]; ATP2B2 (BioGRID) [PMID 35256949]; ATP2B3 (BioGRID) [PMID 24244333]; ATP5F1A (BioGRID) [PMID 24244333, 32929329, 35256949, 35509820]; ATP5F1B (BioGRID) [PMID 32929329, 35256949, 35509820]; ATP5F1C (BioGRID) [PMID 24244333, 32929329, 35256949]; ATP5MF (BioGRID) [PMID 24244333, 35256949]; ATP5MK (BioGRID) [PMID 35256949]; ATP5PB (BioGRID) [PMID 35256949, 35509820]; ATP5PO (BioGRID) [PMID 24244333, 35256949, 35509820]; ATP6AP1 (BioGRID) [PMID 35256949, 35509820]; ATP6V0A1 (BioGRID) [PMID 35256949]; ATP6V0D1 (BioGRID) [PMID 35256949, 35509820]; ATP6V1A (BioGRID) [PMID 35256949, 35509820]; ATP6V1B2 (BioGRID) [PMID 35256949, 35509820]; ATP6V1C1 (BioGRID) [PMID 35256949]; ATP6V1D (BioGRID) [PMID 35256949]; ATP6V1E1 (BioGRID) [PMID 35256949]; ATP6V1G1 (BioGRID) [PMID 35256949]; ATP6V1H (BioGRID) [PMID 35256949, 35509820]; ATP7B (BioGRID) [PMID 35256949]; ATP8B3 (BioGRID) [PMID 35509820]; ATR (BioGRID) [PMID 35256949].
PRKN interacts with ATXN1 (IntAct) [PMID 32814053]; ATXN10 (BioGRID) [PMID 35256949, 35509820]; ATXN2 (BioGRID) [PMID 17097639, 35987950]; ATXN2L (BioGRID) [PMID 35256949, 35987950]; ATXN3 (IntAct/BioGRID) [PMID 20940148, 22081612, 24063750, 29530980, 30455355]; ATXN7 (BioGRID) [PMID 35256949]; AUH (BioGRID) [PMID 35256949]; AUP1 (BioGRID) [PMID 35256949]; AURKA (BioGRID) [PMID 26387737]; AURKB (BioGRID) [PMID 26387737]; B3GAT3 (BioGRID) [PMID 35256949]; BABAM2 (BioGRID) [PMID 35256949, 35509820]; BACH1 (IntAct/BioGRID) [PMID 17682061, 32814053]; BAG2 (IntAct/BioGRID) [PMID 24244333, 25959826, 32929329, 35256949, 35509820]; BAG3 (BioGRID) [PMID 35256949, 35987950]; BAG5 (BIND/BioGRID) [PMID 15603737, 35509820]; BAG6 (IntAct/BioGRID) [PMID 32814053, 35256949, 35987950]; BAIAP2L1 (BioGRID) [PMID 35987950]; BANK1 (BioGRID) [PMID 35256949]; BASP1 (BioGRID) [PMID 35256949]; BAX (BioGRID) [PMID 28760928, 32929329]; BAZ1A (BioGRID) [PMID 35256949]; BBOX1 (IntAct/BioGRID) [PMID 28514442]; BBS4 (BioGRID) [PMID 35256949]; BCAS2 (BioGRID) [PMID 35987950].
PRKN interacts with BCAS3 (BioGRID) [PMID 35256949]; BCAS4 (BioGRID) [PMID 35256949]; BCAT2 (BioGRID) [PMID 35256949]; BCCIP (BioGRID) [PMID 35256949, 35509820]; BCKDHA (BioGRID) [PMID 35256949, 35509820]; BCKDK (BioGRID) [PMID 35256949, 35509820]; BCL2 (BioGRID) [PMID 20889974, 32929329]; BCL2L1 (BioGRID) [PMID 24999239, 28038320, 32088314]; BCL2L11 (BioGRID) [PMID 32929329]; BCL2L12 (BioGRID) [PMID 35256949]; BCL2L2 (BioGRID) [PMID 24999239]; BCL2L2-PABPN1 (BioGRID) [PMID 24999239]; BCL6B (IntAct) [PMID 32814053]; BCLAF1 (BioGRID) [PMID 32929329, 35256949]; BCOR (BioGRID) [PMID 35509820]; BCS1L (BioGRID) [PMID 35509820]; BECN1 (BioGRID) [PMID 24386307, 24879156, 29330382, 35256949, 35509820]; BFSP1 (BioGRID) [PMID 35256949]; BHLHE22 (BioGRID) [PMID 35256949]; BICD2 (BioGRID) [PMID 35987950]; BICRAL (BioGRID) [PMID 35256949]; BIRC2 (BioGRID) [PMID 35509820]; BIRC5 (BioGRID) [PMID 26148234]; BLM (BioGRID) [PMID 35509820]; BLMH (BioGRID) [PMID 35256949].
PRKN interacts with BLTP3A (BioGRID) [PMID 35256949]; BLVRA (BioGRID) [PMID 35256949]; BLVRB (BioGRID) [PMID 35256949]; BMS1 (BioGRID) [PMID 35509820]; BNIP3 (BioGRID) [PMID 27528605]; BOD1L1 (BioGRID) [PMID 35987950]; BOLA2 (BioGRID) [PMID 35256949, 35987950]; BOLA2B (BioGRID) [PMID 35256949, 35987950]; BOP1 (BioGRID) [PMID 35256949]; BPHL (BioGRID) [PMID 35256949]; BPI (BioGRID) [PMID 35256949]; BPIFA3 (BioGRID) [PMID 35256949]; BPNT1 (BioGRID) [PMID 35987950]; BRAF (BioGRID) [PMID 35256949]; BRAP (BioGRID) [PMID 35256949]; BRCA1 (BioGRID) [PMID 33888730]; BRD2 (BioGRID) [PMID 35509820, 35987950]; BRD4 (BioGRID) [PMID 35987950]; BRD9 (BioGRID) [PMID 35509820]; BRIX1 (BioGRID) [PMID 35256949, 35509820]; BRK1 (IntAct) [PMID 32814053]; BROX (BioGRID) [PMID 35256949]; BSG (BioGRID) [PMID 35256949, 35509820]; BTBD9 (BioGRID) [PMID 35509820]; BTRC (BioGRID) [PMID 35256949].
PRKN interacts with BUB3 (BioGRID) [PMID 35256949, 35509820]; BUD31 (BioGRID) [PMID 35256949]; BYSL (BioGRID) [PMID 35256949, 35509820]; BZW1 (BioGRID) [PMID 35256949, 35509820]; BZW2 (BioGRID) [PMID 35256949, 35509820]; C10orf88 (BioGRID) [PMID 35256949]; C11orf58 (BioGRID) [PMID 35987950]; C11orf98 (BioGRID) [PMID 35256949]; C15orf39 (BioGRID) [PMID 35256949]; C19orf47 (BioGRID) [PMID 35256949]; C1QBP (BioGRID) [PMID 22008525, 24244333, 32929329, 35256949]; C1orf141 (BioGRID) [PMID 35509820]; C1orf21 (BioGRID) [PMID 35256949]; C22orf42 (BioGRID) [PMID 35256949]; C2CD6 (BioGRID) [PMID 35256949]; C3 (BioGRID) [PMID 32929329]; C4orf36 (BioGRID) [PMID 35256949]; C5orf34 (BioGRID) [PMID 35256949]; C9orf72 (BioGRID) [PMID 35256949, 35509820]; CA13 (BioGRID) [PMID 35509820]; CA2 (BioGRID) [PMID 32929329, 35987950]; CAB39 (BioGRID) [PMID 35256949]; CACNA1D (BioGRID) [PMID 36350063]; CACNG6 (BioGRID) [PMID 35256949]; CACYBP (BioGRID) [PMID 35256949, 35987950].
PRKN interacts with CAD (BioGRID) [PMID 32929329, 35256949, 35509820]; CADPS (BioGRID) [PMID 35256949]; CALCOCO2 (BioGRID) [PMID 23503661]; CALD1 (BioGRID) [PMID 35256949]; CALML3 (BioGRID) [PMID 24244333]; CALN1 (BioGRID) [PMID 35256949]; CALR (BioGRID) [PMID 24244333, 35256949, 35509820]; CALU (BioGRID) [PMID 24244333, 35509820]; CAMK2A (BioGRID) [PMID 11679592]; CAMK2D (BioGRID) [PMID 35256949, 35509820]; CAMKK1 (BioGRID) [PMID 35256949]; CAND1 (BioGRID) [PMID 35256949, 35509820]; CANX (BioGRID) [PMID 32929329, 35256949, 35509820]; CAP1 (BioGRID) [PMID 35256949, 35509820]; CAPN1 (BioGRID) [PMID 35256949, 35509820]; CAPN11 (BioGRID) [PMID 35256949, 35509820]; CAPN12 (BioGRID) [PMID 35256949]; CAPN2 (BioGRID) [PMID 35256949, 35509820]; CAPN5 (BioGRID) [PMID 35509820]; CAPN9 (BioGRID) [PMID 35509820]; CAPNS1 (BioGRID) [PMID 35987950]; CAPRIN1 (BioGRID) [PMID 35509820, 35987950]; CAPZA1 (BioGRID) [PMID 35256949]; CAPZA2 (BioGRID) [PMID 35256949]; CAPZB (BioGRID) [PMID 35256949, 35509820].
PRKN interacts with CARHSP1 (BioGRID) [PMID 35987950]; CARM1 (BioGRID) [PMID 35256949, 35509820]; CARS1 (BioGRID) [PMID 35256949, 35509820]; CARS2 (BioGRID) [PMID 35256949, 35509820]; CASK (BioGRID/HPRD) [PMID 11679592, 21590270]; CASP1 (IntAct/HPRD) [PMID 12692130, 32814053]; CASP14 (BioGRID) [PMID 24244333]; CASP3 (BioGRID) [PMID 35256949]; CASP6 (BioGRID) [PMID 35256949]; CASP8 (HPRD) [PMID 12692130]; CASP8AP2 (BioGRID) [PMID 35256949]; CASS4 (BioGRID) [PMID 35509820]; CAT (BioGRID) [PMID 35256949]; CBL (BioGRID) [PMID 35256949, 35509820]; CBLB (BioGRID) [PMID 35256949]; CBLN4 (BioGRID) [PMID 35256949]; CBR1 (BioGRID) [PMID 35256949, 35509820, 35987950]; CBR3 (BioGRID) [PMID 35256949]; CBS (BioGRID) [PMID 35509820]; CBX1 (BioGRID) [PMID 24244333]; CBX3 (BioGRID) [PMID 24244333, 35459780]; CCAR1 (BioGRID) [PMID 35256949, 35509820]; CCAR2 (BioGRID) [PMID 35256949]; CCDC137 (BioGRID) [PMID 35256949]; CCDC152 (BioGRID) [PMID 35256949].
PRKN interacts with CCDC158 (BioGRID) [PMID 35256949]; CCDC18 (BioGRID) [PMID 35256949]; CCDC180 (BioGRID) [PMID 35256949]; CCDC181 (BioGRID) [PMID 35256949]; CCDC191 (BioGRID) [PMID 35256949]; CCDC30 (BioGRID) [PMID 35256949]; CCDC47 (BioGRID) [PMID 35256949, 35509820]; CCDC6 (BioGRID) [PMID 35256949]; CCDC61 (BioGRID) [PMID 35256949]; CCDC8 (BioGRID) [PMID 35509820]; CCDC87 (BioGRID) [PMID 35256949]; CCDC88A (BioGRID) [PMID 35256949]; CCDC97 (BioGRID) [PMID 35256949]; CCIN (IntAct) [PMID 32814053]; CCN1 (BioGRID) [PMID 35256949]; CCNA1 (IntAct/BioGRID) [PMID 12628165, 32814053]; CCNB1 (BioGRID) [PMID 26387737, 35256949]; CCNC (BioGRID) [PMID 35256949]; CCND1 (BioGRID) [PMID 24793136]; CCND2 (BioGRID) [PMID 24793136]; CCND3 (BioGRID) [PMID 24793136]; CCNE1 (BioGRID) [PMID 12628165, 19946270, 24793136]; CCNK (BioGRID) [PMID 35256949]; CCNL1 (BioGRID) [PMID 35509820]; CCNT1 (BioGRID) [PMID 35509820].
PRKN interacts with CCT2 (IntAct/BioGRID) [PMID 14532270, 25959826, 32929329, 35256949, 35509820]; CCT3 (IntAct/BioGRID) [PMID 24244333, 25959826, 32929329, 35256949, 35509820]; CCT4 (IntAct/BioGRID) [PMID 25959826, 32929329, 35256949, 35509820]; CCT5 (IntAct/BioGRID) [PMID 25959826, 32929329, 35256949, 35509820]; CCT6A (IntAct/BioGRID) [PMID 25959826, 32929329, 35256949, 35509820]; CCT6B (BioGRID) [PMID 35256949]; CCT7 (IntAct/BioGRID) [PMID 25959826, 32929329, 35256949, 35509820]; CCT8 (IntAct/BioGRID) [PMID 25959826, 35256949, 35509820]; CCZ1 (BioGRID) [PMID 35256949]; CCZ1B (BioGRID) [PMID 35256949]; CD2AP (BioGRID) [PMID 35509820]; CD3D (BioGRID) [PMID 35256949]; CD55 (BioGRID) [PMID 35509820]; CD79B (BioGRID) [PMID 35256949]; CDC123 (BioGRID) [PMID 35509820]; CDC16 (BioGRID) [PMID 35509820]; CDC20 (BioGRID) [PMID 26387737, 35256949, 35509820]; CDC23 (BioGRID) [PMID 35509820]; CDC27 (BioGRID) [PMID 35256949, 35509820]; CDC34 (BioGRID) [PMID 24647965, 35256949]; CDC37 (BioGRID) [PMID 35256949, 35509820]; CDC40 (BioGRID) [PMID 35509820]; CDC42 (BioGRID) [PMID 35256949]; CDC45 (BioGRID) [PMID 35256949]; CDC5L (BioGRID) [PMID 35256949, 35509820].
PRKN interacts with CDC73 (BioGRID) [PMID 35256949, 35509820]; CDH26 (BioGRID) [PMID 35509820]; CDK1 (BioGRID) [PMID 35256949, 35509820]; CDK11A (BioGRID) [PMID 35256949, 35509820]; CDK12 (BioGRID) [PMID 35256949]; CDK16 (BioGRID) [PMID 35256949]; CDK2 (BioGRID) [PMID 35256949, 35987950]; CDK4 (BioGRID) [PMID 35256949]; CDK5 (IntAct/BioGRID) [PMID 17327227, 32814053, 35256949]; CDK5RAP3 (BioGRID) [PMID 35256949, 35509820]; CDK7 (BioGRID) [PMID 35256949]; CDK8 (BioGRID) [PMID 35256949, 35509820]; CDK9 (BioGRID) [PMID 35256949]; CDKAL1 (BioGRID) [PMID 35509820]; CDKN1A (BioGRID) [PMID 31112565]; CDKN2A (BioGRID) [PMID 35256949]; CDKN2AIP (BioGRID) [PMID 35256949]; CEBPZ (BioGRID) [PMID 35509820]; CEP131 (BioGRID) [PMID 35256949]; CEP170 (BioGRID) [PMID 35987950]; CEP192 (BioGRID) [PMID 35256949]; CEP295 (BioGRID) [PMID 35256949]; CEP350 (BioGRID) [PMID 35256949]; CEP41 (BioGRID) [PMID 35509820]; CEP55 (BioGRID) [PMID 24244333, 35509820].
PRKN interacts with CEP72 (BioGRID) [PMID 35256949]; CEP97 (BioGRID) [PMID 35256949]; CERT1 (BioGRID) [PMID 35256949]; CFAP20 (BioGRID) [PMID 35256949]; CFAP251 (BioGRID) [PMID 35256949]; CFAP46 (BioGRID) [PMID 35256949]; CFAP57 (BioGRID) [PMID 35256949]; CFAP58 (BioGRID) [PMID 35509820]; CFAP61 (BioGRID) [PMID 35256949]; CFL1 (IntAct/BioGRID) [PMID 25959826, 32929329, 35256949, 35509820]; CFL2 (BioGRID) [PMID 35256949]; CFTR (BioGRID) [PMID 35256949]; CGAS (BioGRID) [PMID 35509820]; CHAF1B (BioGRID) [PMID 35256949, 35509820]; CHAMP1 (BioGRID) [PMID 35256949]; CHCHD3 (BioGRID) [PMID 24244333, 32929329, 35256949, 35509820]; CHD1L (BioGRID) [PMID 35509820]; CHD4 (BioGRID) [PMID 35256949, 35509820]; CHEK2 (BioGRID) [PMID 35256949, 35509820]; CHERP (BioGRID) [PMID 35987950]; CHGA (BioGRID) [PMID 24244333]; CHGB (BioGRID) [PMID 24244333, 35256949]; CHMP2B (BioGRID) [PMID 35256949]; CHMP5 (BioGRID) [PMID 35256949]; CHN1 (BioGRID) [PMID 35256949].
PRKN interacts with CHORDC1 (BioGRID) [PMID 35256949]; CHPF (IntAct/BioGRID) [PMID 22082830]; CHRNA4 (BioGRID) [PMID 35256949]; CHST14 (BioGRID) [PMID 35256949]; CHUK (BioGRID) [PMID 35509820]; CIAO1 (BioGRID) [PMID 35256949, 35509820]; CIAO3 (BioGRID) [PMID 35256949]; CINP (BioGRID) [PMID 35256949]; CIRBP (BioGRID) [PMID 24244333]; CISD1 (BioGRID) [PMID 23068103, 23503661]; CISD2 (BioGRID) [PMID 35256949]; CIT (BioGRID) [PMID 35509820]; CKAP4 (BioGRID) [PMID 24244333, 35509820]; CKAP5 (BioGRID) [PMID 35509820]; CKB (BioGRID) [PMID 32929329, 35256949, 35509820]; CKMT1A (BioGRID) [PMID 35256949]; CKMT1B (BioGRID) [PMID 35256949]; CLASP2 (BioGRID) [PMID 35509820]; CLEC16A (BioGRID) [PMID 35509820]; CLIC1 (BioGRID) [PMID 35256949, 35509820, 35987950]; CLIC4 (BioGRID) [PMID 35256949]; CLINT1 (BioGRID) [PMID 35256949, 35509820]; CLNS1A (BioGRID) [PMID 35256949]; CLP1 (BioGRID) [PMID 35256949, 35509820]; CLPB (BioGRID) [PMID 35256949, 35509820].
PRKN interacts with CLPTM1 (BioGRID) [PMID 35509820]; CLPTM1L (BioGRID) [PMID 35256949, 35509820]; CLPX (BioGRID) [PMID 24244333, 35509820]; CLTA (BioGRID) [PMID 35256949, 35987950]; CLTC (BioGRID) [PMID 35256949, 35509820]; CLU (BioGRID) [PMID 32929329]; CLUH (BioGRID) [PMID 35256949]; CMAS (BioGRID) [PMID 35256949, 35509820]; CMBL (BioGRID) [PMID 35256949]; CMPK1 (BioGRID) [PMID 35256949]; CNBP (BioGRID) [PMID 35256949]; CNDP2 (BioGRID) [PMID 35256949, 35509820]; CNIH4 (BioGRID) [PMID 35256949]; CNN2 (BioGRID) [PMID 35256949]; CNN3 (BioGRID) [PMID 35256949, 35509820, 35987950]; CNOT1 (BioGRID) [PMID 35256949]; CNOT10 (BioGRID) [PMID 35256949]; CNOT11 (BioGRID) [PMID 35256949]; CNOT3 (BioGRID) [PMID 35256949]; CNOT4 (BioGRID) [PMID 35256949]; CNOT9 (BioGRID) [PMID 35256949]; CNP (BioGRID) [PMID 35256949, 35509820]; CNTD1 (BioGRID) [PMID 35509820]; COASY (BioGRID) [PMID 35256949, 35509820]; COG6 (BioGRID) [PMID 35256949].
PRKN interacts with COL15A1 (BioGRID) [PMID 35256949]; COLGALT1 (BioGRID) [PMID 35509820]; COMMD1 (BioGRID) [PMID 24691167]; COMMD2 (BioGRID) [PMID 35256949]; COPA (BioGRID) [PMID 32929329, 35256949, 35509820]; COPB1 (BioGRID) [PMID 35256949, 35509820]; COPB2 (BioGRID) [PMID 35256949, 35509820]; COPE (BioGRID) [PMID 35256949]; COPG1 (BioGRID) [PMID 32929329, 35256949, 35509820]; COPS2 (BioGRID) [PMID 35256949]; COPS3 (IntAct/BioGRID) [PMID 32814053, 35256949]; COPS4 (BioGRID) [PMID 35256949, 35987950]; COPS5 (BioGRID) [PMID 35256949]; COPS6 (BioGRID) [PMID 35256949]; COPZ1 (BioGRID) [PMID 35256949, 35509820]; COQ6 (BioGRID) [PMID 35256949, 35509820]; COQ8A (BioGRID) [PMID 35256949]; CORO1A (BioGRID) [PMID 35256949, 35509820]; CORO1B (BioGRID) [PMID 35256949, 35509820]; CORO1C (BioGRID) [PMID 35256949, 35509820, 35987950]; CORO2A (BioGRID) [PMID 35256949]; CORO7 (BioGRID) [PMID 35256949, 35509820]; COX5A (BioGRID) [PMID 35256949]; CPA5 (BioGRID) [PMID 35256949]; CPNE1 (BioGRID) [PMID 35256949, 35509820, 35987950].
PRKN interacts with CPNE3 (BioGRID) [PMID 35256949, 35509820]; CPOX (BioGRID) [PMID 35256949]; CPSF1 (BioGRID) [PMID 35256949]; CPSF2 (BioGRID) [PMID 35256949, 35509820]; CPSF3 (BioGRID) [PMID 35256949]; CPSF6 (BioGRID) [PMID 35256949, 35509820, 35987950]; CPSF7 (BioGRID) [PMID 35256949]; CPT1A (BioGRID) [PMID 23503661, 35509820]; CPVL (BioGRID) [PMID 35256949, 35509820]; CRBN (BioGRID) [PMID 35256949]; CREB1 (BioGRID) [PMID 35256949]; CREB3L4 (BioGRID) [PMID 35256949]; CREBL2 (BioGRID) [PMID 35256949]; CREBZF (BioGRID) [PMID 35256949]; CRKL (BioGRID) [PMID 35987950]; CRLF3 (BioGRID) [PMID 35256949, 35509820, 35987950]; CRNKL1 (BioGRID) [PMID 35256949, 35509820]; CRTAP (BioGRID) [PMID 35256949, 35509820]; CRX (IntAct/BioGRID) [PMID 24722188]; CRYAB (BioGRID) [PMID 24793136]; CRYZL1 (BioGRID) [PMID 35987950]; CS (BioGRID) [PMID 35256949, 35509820]; CSDE1 (BioGRID) [PMID 32929329, 35256949, 35509820, 35987950]; CSE1L (IntAct/BioGRID) [PMID 25959826, 32929329, 35256949, 35509820]; CSGALNACT1 (BioGRID) [PMID 35256949].
PRKN interacts with CSH2 (BioGRID) [PMID 24244333]; CSK (BioGRID) [PMID 35256949, 35509820]; CSNK1A1 (BioGRID) [PMID 35256949]; CSNK1D (BioGRID) [PMID 35509820]; CSNK1E (BioGRID) [PMID 35256949]; CSNK1G3 (BioGRID) [PMID 35256949]; CSNK2A1 (BioGRID) [PMID 35256949, 35509820]; CSNK2A2 (BioGRID) [PMID 35256949]; CSNK2B (BioGRID) [PMID 35256949]; CSRNP3 (BioGRID) [PMID 35256949]; CSRP1 (BioGRID) [PMID 35256949]; CSRP2 (BioGRID) [PMID 35256949]; CST5 (BioGRID) [PMID 35509820]; CSTB (BioGRID) [PMID 35987950]; CSTF1 (BioGRID) [PMID 35256949, 35509820]; CSTF2 (BioGRID) [PMID 35987950]; CSTF2T (BioGRID) [PMID 35987950]; CSTF3 (BioGRID) [PMID 35256949, 35509820]; CT45A6 (BioGRID) [PMID 35256949]; CTBP1 (BioGRID) [PMID 35256949, 35509820, 35987950]; CTBP2 (BioGRID) [PMID 35256949, 35509820, 35987950]; CTCF (BioGRID) [PMID 35509820]; CTDP1 (BioGRID) [PMID 35256949]; CTH (BioGRID) [PMID 35509820, 35987950]; CTNNA1 (BioGRID) [PMID 35509820].
PRKN interacts with CTNNB1 (BioGRID) [PMID 25877876, 35509820]; CTNNBL1 (BioGRID) [PMID 35256949, 35509820]; CTNND1 (BioGRID) [PMID 35256949, 35509820]; CTNND2 (BioGRID) [PMID 35256949]; CTPS1 (BioGRID) [PMID 35256949, 35509820]; CTR9 (BioGRID) [PMID 35509820]; CTTN (BioGRID) [PMID 35256949, 35509820]; CTU1 (BioGRID) [PMID 35256949]; CUEDC1 (BioGRID) [PMID 35509820]; CUL1 (BioGRID) [PMID 12628165, 24793136]; CUL2 (BioGRID) [PMID 35256949, 35509820]; CUL3 (BioGRID) [PMID 35256949, 35509820]; CUL4A (BioGRID) [PMID 35256949, 35509820]; CUL4B (BioGRID) [PMID 35256949, 35509820]; CUL5 (BioGRID) [PMID 35256949, 35509820]; CWC22 (BioGRID) [PMID 35509820]; CXCR6 (BioGRID) [PMID 35509820]; CYB5R1 (BioGRID) [PMID 23503661, 35256949]; CYB5R3 (BioGRID) [PMID 23503661, 35256949]; CYC1 (BioGRID) [PMID 35256949]; CYCS (BioGRID) [PMID 32929329]; CYFIP1 (BioGRID) [PMID 35509820]; CYP1A2 (BioGRID) [PMID 35256949]; CYP20A1 (BioGRID) [PMID 35256949]; CYP2S1 (BioGRID) [PMID 35256949].
PRKN interacts with CYP2W1 (BioGRID) [PMID 35256949]; CYP3A43 (BioGRID) [PMID 35256949]; CYP51A1 (BioGRID) [PMID 35256949, 35509820]; CYRIB (BioGRID) [PMID 35256949]; CYTH3 (BioGRID) [PMID 35256949]; DAGLB (BioGRID) [PMID 35509820]; DAP3 (BioGRID) [PMID 24244333, 35256949, 35509820]; DAPK3 (BioGRID) [PMID 35509820]; DARS1 (BioGRID) [PMID 32929329, 35256949, 35509820]; DARS2 (BioGRID) [PMID 35256949, 35509820]; DAZAP1 (BioGRID) [PMID 35256949, 35509820, 35987950]; DBF4 (IntAct) [PMID 32814053]; DBR1 (BioGRID) [PMID 35256949, 35509820]; DBT (BioGRID) [PMID 24244333]; DCAF10 (IntAct) [PMID 32814053]; DCAF11 (BioGRID) [PMID 35509820]; DCAF13 (BioGRID) [PMID 35256949]; DCAF7 (IntAct/BioGRID) [PMID 32814053, 35509820]; DCAF8 (IntAct/BioGRID) [PMID 32814053, 35256949, 35509820]; DCAKD (BioGRID) [PMID 35256949]; DCD (BioGRID) [PMID 32929329, 35256949]; DCP1A (BioGRID) [PMID 35256949, 35987950]; DCST1 (BioGRID) [PMID 35256949]; DCTN1 (BioGRID) [PMID 35256949]; DCTN2 (BioGRID) [PMID 35987950].
PRKN interacts with DCTN4 (BioGRID) [PMID 35256949, 35509820]; DCTN5 (BioGRID) [PMID 35256949]; DCUN1D5 (BioGRID) [PMID 35256949]; DCXR (BioGRID) [PMID 35256949]; DDA1 (IntAct) [PMID 32814053]; DDB1 (BioGRID) [PMID 35256949, 35509820]; DDB2 (BioGRID) [PMID 35256949, 35509820]; DDHD1 (BioGRID) [PMID 35256949]; DDI2 (BioGRID) [PMID 35256949, 35509820]; DDIT3 (BioGRID) [PMID 28522833]; DDIT4 (BioGRID) [PMID 25101677]; DDOST (BioGRID) [PMID 35256949, 35509820]; DDT (BioGRID) [PMID 35987950]; DDX1 (BioGRID) [PMID 35256949, 35509820]; DDX10 (BioGRID) [PMID 35509820]; DDX11L8 (BioGRID) [PMID 35509820]; DDX17 (BioGRID) [PMID 24244333, 32929329, 35256949, 35509820]; DDX18 (BioGRID) [PMID 35256949, 35509820]; DDX19A (BioGRID) [PMID 35256949, 35509820]; DDX20 (BioGRID) [PMID 35509820]; DDX21 (BioGRID) [PMID 35256949, 35509820]; DDX23 (BioGRID) [PMID 35256949, 35509820]; DDX24 (BioGRID) [PMID 35509820]; DDX27 (BioGRID) [PMID 35256949, 35509820]; DDX39A (BioGRID) [PMID 35256949, 35509820].